Organism: Mus musculus
Source: miEAA, miRTarBase mature

microRNAs (1):
mmu-miR-362-5p

microRNA set: Qpctl
